regulation of mitotic cell cycle
Mus musculus, Gene Ontology annotations

Any process that modulates the rate or extent of progress through the mitotic cell cycle.

Identifier: GO:0007346
Synonyms: mitotic cell cycle modulation; mitotic cell cycle regulation; modulation of mitotic cell cycle progression; regulation of mitotic cell cycle progression; regulation of progression through mitotic cell cycle
Parent terms: is a regulation of cell cycle
Regulates: regulates mitotic cell cycle
Child terms with annotated genes: regulation of mitotic nuclear division (121); regulation of mitotic cell cycle, embryonic (5); negative regulation of mitotic cell cycle (220); positive regulation of mitotic cell cycle (137); regulation of mitotic cell cycle phase transition (340); regulation of mitotic cell cycle DNA replication (3); regulation of mitotic spindle checkpoint (23); regulation of mitotic DNA damage checkpoint (2)
Aspect: biological process
Further genes annotated only to more specific terms: 452
Evidence codes: IBA biological aspect of ancestor; IDA direct assay; IEA electronic annotation; IMP mutant phenotype; ISO sequence orthology; ISS sequence or structural similarity

Genes annotated directly (30):
- Aatf (apoptosis antagonizing transcription factor): acts upstream of or within, IMP (regulates mitotic cell cycle) PMID:11071758
- Afap1l2 (actin filament associated protein 1-like 2): involved in, IBA; IEA; ISO
- Asah2 (N-acylsphingosine amidohydrolase 2): involved in, ISS; ISO
- Ascl1 (achaete-scute family bHLH transcription factor 1): acts upstream of or within, IMP (regulates mitotic cell cycle) PMID:22991444
- Bex4 (brain expressed X-linked 4): involved in, IMP PMID:28295929
- Birc5 (baculoviral IAP repeat-containing 5): acts upstream of or within, IMP (regulates mitotic cell cycle) PMID:19644667
- Cdkn1a (cyclin dependent kinase inhibitor 1A): acts upstream of or within, IMP PMID:11981756; IDA PMID:15831459; IDA PMID:17515607 | involved in, IEA
- Cdkn1b (cyclin dependent kinase inhibitor 1B): acts upstream of or within, IDA PMID:8033213
- Cyld (CYLD lysine 63 deubiquitinase): involved in, IBA; ISO
- Dynlt3 (dynein light chain Tctex-type 3): involved in, ISS; IEA
- Fbxo5 (F-box protein 5): involved in, IMP PMID:16809773
- Foxg1 (forkhead box G1): acts upstream of or within, IMP (regulates mitotic cell cycle) PMID:12151532
- Foxm1 (forkhead box M1): involved in, IBA; ISO
- Gbf1 (golgi-specific brefeldin A-resistance factor 1): involved in, ISO
- Hdac3 (histone deacetylase 3): acts upstream of or within, IDA PMID:10542131
- Ints13 (integrator complex subunit 13): involved in, ISS; IBA; IEA; ISO
- Myc (Myc proto-oncogene, bHLH transcription factor): involved in, ISO
- Nek9 (NIMA (never in mitosis gene a)-related expressed kinase 9): acts upstream of or within, ISO | involved in, IEA; ISO
- Pim3 (Pim3, proto-oncogene, serine/threonine kinase): involved in, ISS; IBA; IEA; ISO
- Ptch1 (patched 1): acts upstream of or within, IMP PMID:16489008
- Rad50 (RAD50 double strand break repair protein): acts upstream of or within, IMP PMID:19001091
- Rb1 (RB transcriptional corepressor 1): acts upstream of or within, IMP PMID:15831459 | involved in, IEA; ISO
- Rpa3 (replication protein A3): acts upstream of or within, IMP PMID:21482754
- Rprm (reprimo, TP53 dependent G2 arrest mediator candidate): acts upstream of or within, IDA PMID:10930422 | involved in, IBA
- Sik1 (salt inducible kinase 1): involved in, IDA PMID:15177563
- Stox1 (storkhead box 1): involved in, IMP (occurs in auditory epithelial cell) PMID:25677106
- Trp53 (transformation related protein 53): acts upstream of or within, IDA PMID:17515607
- Trp73 (transformation related protein 73): acts upstream of or within, ISO PMID:18634800
- Ttc28 (tetratricopeptide repeat domain 28): acts upstream of or within, ISO PMID:23036704 | involved in, ISO
- Zmpste24 (zinc metallopeptidase, STE24): acts upstream of or within, IMP PMID:16079796

Genes annotated directly: involved in, IEA (6):
Cdk10 Fgfr2 Xpc Fgfr3 Tnf Fgfr1

Genes annotated directly: involved in, IEA; ISO (5):
Plk1 Dapk3 Ttll12 Brd7 Gmnn

Genes annotated directly: involved in, ISS; IEA; ISO (7):
Hnrnpu, Sirt1, Iqgap1, Sdcbp, Nek7, Mcidas, Thap1

Genes annotated directly: acts upstream of or within, ISO (4):
Fbxw7, Gsk3b, Rbx1, Usp5

Genes annotated directly: involved in, IBA (8):
Cdc26, Cdk5rap3, Dlgap5, Mastl, Pim1, Pim2, Rcc1, Ywhae
